Organism: Homo sapiens
Source: Rat Genome Database Pathway Ontology annotations
Evidence codes: EXP inferred from experiment; IEA electronic annotation

Genes annotated directly (1):
- ALDH6A1 (aldehyde dehydrogenase 6 family member A1): EXP from SMPDB

Genes annotated directly: EXP from SMPDB; IEA from KEGG (8):
ABAT, ALDH2, AOC3, CNDP1, DPYD, DPYS, GAD1, UPB1

Genes annotated directly: IEA from KEGG (19):
ACADM, ALDH1A3, ALDH1B1, ALDH3A1, ALDH3A2, ALDH3B1, ALDH3B2, ALDH7A1, ALDH9A1, AOC2, CARNS1, ECHS1, EHHADH, GAD2, HADHA, HIBCH, MLYCD, SMS, SRM

Pathway: beta-alanine metabolic pathway
Those metabolic reactions involved in the synthesis, utilization and/or degradation of beta-alanine. Beta-alanine is an amino acid formed in vivo by the degradation of dihydrouracil and carnosine. Beta-alanine is not used in the synthesis of proteins but is a component of natural peptides, vitamins such as vitamin B5 and of coenzyme A. A rare genetic disorder, hyper-beta-alaninemia, has been reported.
Identifier: PW:0000077
Parent terms: is a metabolic pathway of other amino acids
